Phenotype: trigeminal motor nucleus
Species: Danio rerio
Database: ZFIN single-gene phenotypes, by affected structure or process
Identifier: ZFA:0001365
Synonyms: motor nucleus V; nV
Parent terms: is a hindbrain nucleus; part of medulla oblongata
Aspect: zebrafish anatomy

Genes whose perturbation gives this phenotype (12):
- capn1a (calpain 1, (mu/I) large subunit a): (mislocalised) rw0Tg + MO1-capn1a ZDB-PUB-160507-4
- gli2a (GLI family zinc finger 2a): (aplastic) gli2a<ty17a/ty17a> ZDB-PUB-071210-37
- agrn (agrin): (decreased size) rw0Tg + MO1-agrn ZDB-PUB-061205-2
- epha4a (eph receptor A4a): (adjacent to trigeminal motor nucleus) WT + MO1-epha4a ZDB-PUB-050404-4
- lfng (LFNG O-fucosylpeptide 3-beta-N-acetylglucosaminyltransferase): (increased amount) WT + MO2-lfng ZDB-PUB-090629-29
- gli2b (GLI family zinc finger 2b): (mislocalised laterally) WT + MO1-gli2b ZDB-PUB-071210-37
- gli1 (GLI family zinc finger 1): (absent) gli1<te370a/te370a> ZDB-PUB-990525-4
- cep55l (centrosomal protein 55 like): (spatial pattern) cep55l<uy25/uy25>; rw0Tg ZDB-PUB-190801-24; (disorganized) cep55l<uy25/uy25>; rw0Tg ZDB-PUB-190801-24; (decreased size) cep55l<uy25/uy25>; rw0Tg ZDB-PUB-190801-24
- snap29 (synaptosome associated protein 29): (cell decreased amount) snap29<sa13359/sa13359>; rw0Tg ZDB-PUB-190206-10
- appb (amyloid beta precursor protein b): (axon decreased length) rw0Tg + MO1-appb ZDB-PUB-120503-12; (axon decreased length) rw0Tg + MO3-appb ZDB-PUB-120503-12
- mdga2a (MAM domain containing glycosylphosphatidylinositol anchor 2a): (motor neuron migration process quality) rw0Tg + MO1-mdga2a ZDB-PUB-150113-19; (cranial motor neuron mislocalised) rw0Tg + MO1-mdga2a ZDB-PUB-150113-19
- olfm2a (olfactomedin 2a): (fused with trigeminal motor nucleus) rw0Tg + MO2-olfm2a ZDB-PUB-071129-2
